X-linked thrombocytopenia with beta-thalassemia
Mus musculus, Alliance of Genome Resources disease annotations

A hematopoietic system disease characterized by variable thrombocytopenia, hemolytic anemia, splenomegaly, and abnormalities in hemoglobin chain synthesis resulting in imbalance between the alpha and beta chains that has material basis in homozygous or hemizygous missense mutation in the DNA binding domain of the GATA1 gene on chromosome Xp11.23.

Identifier: DOID:0111767
Synonyms: beta-thalassemia-X-linked thrombocytopenia syndrome; thrombocytopenia, platelet dysfunction, hemolysis, and imbalanced globin synthesis; XLTT
Parent terms: is a X-linked recessive disease; is a beta thalassemia; is a thrombocytopenia; is a Hemolysis
Evidence codes: IEA electronic annotation

Associated genes (1):
- Gata1 (GATA binding protein 1): implicated via orthology, IEA based on GATA1 (Hsa)
